# Glanzmann thrombasthenia 1

Organism: Homo sapiens
Source: DISEASES (Jensen lab), knowledge channel; confidence from 1 to 5

A blood coagulation disease characterized by autosomal recessive inheritance of failure of platelet aggregation and absent or diminished clot retraction that has material basis in mutation in the ITGA2B or ITGB3 genes on chromosome 17q21.32.

Genes annotated directly (2):
- ITGA2B (integrin subunit alpha 2b): confidence 5, MedlinePlus
- ITGB3 (integrin subunit beta 3): confidence 5, MedlinePlus

Identifier: DOID:2219
Synonyms: BDPLT2; deficiency of GP 2b 3a complex; Glanzmann's thrombasthenia; Glanzmann thrombasthenia; Glanzmann Thrombasthenia, Type A; Glycoprotein Complex IIb IIIa, Deficiency Of
Parent terms: is a blood platelet disease; is a Inherited Blood Coagulation Disease
